GO term: m7G(5')pppN diphosphatase complex
Species: Sus scrofa
Database: Gene Ontology annotations
Description: A homodimeric protein complex that catalyzes the reaction: 7-methylguanosine-5'-triphospho-5'-pholynucleotide + H20 = 7-methylguanosine-5'-phosphate + polynucleotide.
Identifier: GO:0106095
Synonyms: 7-methylguanosine-5'-triphospho-5'-polynucleotide 7-methylguanosine-5'-phosphohydrolase enzyme; DCS1 decapping scavenger complex; M(7)G(5')pppN pyrophosphatase enzyme; m7G(5')pppN diphosphatase enzyme; m7G(5')pppN pyrophosphatase enzyme
Parent terms: is a phosphatase complex
Aspect: cellular component
Evidence codes: IEA electronic annotation

Genes annotated directly (1):
- DCPS (decapping enzyme, scavenger): part of, IEA
